# DNA nuclease activity

Organism: Canis lupus familiaris
Source: Gene Ontology annotations
Aspect: molecular function
Evidence codes: IEA electronic annotation

Catalysis of the cleavage of ester linkages within deoxyribonucleic acid.

Genes annotated directly: enables, IEA (5):
DFFB, DNASE1, DNASE1L1, DNASE1L2, DNASE1L3

Further genes annotated to more specific terms (66):
- A0A8I3MAN9
- A0A8I3MZF9
- A0A8I3P6F9
- ALKBH1 (alkB homolog 1, histone H2A dioxygenase)
- ANKLE1 (ankyrin repeat and LEM domain containing 1)
- APEX1 (apurinic/apyrimidinic endodeoxyribonuclease 1)
- APEX2 (apurinic/apyrimidinic endodeoxyribonuclease 2)
- APLF (aprataxin and PNKP like factor)
- ASTE1 (asteroid homolog 1)
- BIVM (basic, immunoglobulin-like variable motif containing)
- DCLRE1A (DNA cross-link repair 1A)
- DCLRE1B (DNA cross-link repair 1B)
- DCLRE1C (DNA cross-link repair 1C)
- DICER1 (dicer 1, ribonuclease III)
- DNA2 (DNA replication helicase/nuclease 2)
- DNASE2 (deoxyribonuclease 2, lysosomal)
- DNASE2B (deoxyribonuclease 2 beta)
- EME1 (essential meiotic structure-specific endonuclease 1)
- ENDOG (endonuclease G)
- ENDOV (endonuclease V)
- ERCC4 (ERCC excision repair 4, endonuclease catalytic subunit)
- ERCC5 (ERCC excision repair 5, endonuclease)
- EXD2 (exonuclease 3'-5' domain containing 2)
- EXO1 (exonuclease 1)
- EXO5 (exonuclease 5)
- EXOG (exo/endonuclease G)
- FAN1 (FANCD2 and FANCI associated nuclease 1)
- FEN1 (flap structure-specific endonuclease 1)
- GEN1 (GEN1 Holliday junction 5' flap endonuclease)
- ISG20 (interferon stimulated exonuclease gene 20)
- MEIOB (meiosis specific with OB-fold)
- MGME1 (mitochondrial genome maintenance exonuclease 1)
- MLH1 (mutL homolog 1)
- MRE11 (MRE11 homolog, double strand break repair nuclease)
- MUS81 (MUS81 structure-specific endonuclease subunit)
- NEIL1 (nei like DNA glycosylase 1)
- NEIL2 (nei like DNA glycosylase 2)
- NEIL3 (nei like DNA glycosylase 3)
- NME1 (non-metastatic cells 1, protein (NM23A) expressed in)
- NME5 (NME/NM23 family member 5)
- NME7 (NME/NM23 family member 7)
- NTHL1 (nth like DNA glycosylase 1)
- OGG1 (8-oxoguanine DNA glycosylase)
- PLD3 (phospholipase D family member 3)
- PLD4 (phospholipase D family member 4)
- PMS1 (PMS1 homolog 1, mismatch repair system component)
- POLB (DNA polymerase beta)
- POLE (DNA polymerase epsilon, catalytic subunit)
- POLG (DNA polymerase gamma, catalytic subunit)
- RAD50 (RAD50 double strand break repair protein)
- RAD51C (RAD51 paralog C)
- RAD9A (RAD9 checkpoint clamp component A)
- RAG1 (recombination activating 1)
- RBBP8 (RB binding protein 8, endonuclease)
- REXO2 (RNA exonuclease 2)
- RPS3 (ribosomal protein S3)
- SLX1A (structure-specific endonuclease subunit SLX1A)
- SND1 (staphylococcal nuclease and tudor domain containing 1)
- TATDN1 (TatD DNase domain containing 1)
- TATDN3 (TatD DNase domain containing 3)
- TREX1 (three prime repair exonuclease 1)
- XRCC1 (X-ray repair cross complementing 1)
- XRCC3 (X-ray repair cross complementing 3)
- XRCC5 (X-ray repair cross complementing 5)
- XRCC6 (X-ray repair cross complementing 6)
- ZRANB3 (zinc finger RANBP2-type containing 3)

Identifier: GO:0004536
Synonyms: deoxyribonuclease activity
Parent terms: is a nuclease activity; is a catalytic activity, acting on DNA
Child terms with annotated genes: DNA endonuclease activity (54); DNA exonuclease activity (26)
